Organism: Candida albicans SC5314
Source: Gene Ontology annotations
Aspect: biological process
Evidence codes: IBA biological aspect of ancestor

Genes annotated directly (1):
- FDH3 (bifunctional alcohol dehydrogenase/S-(hydroxymethyl)glutathione dehydrogenase): involved in, IBA

GO term: formaldehyde catabolic process
The chemical reactions and pathways resulting in the breakdown of formaldehyde (methanal, H2C=O), the simplest aldehyde.
Identifier: GO:0046294
Synonyms: formaldehyde breakdown; formaldehyde catabolism; formaldehyde degradation; methanal catabolic process; methanal catabolism
Parent terms: is a small molecule catabolic process; is a aldehyde catabolic process; is a formaldehyde metabolic process; is a cellular detoxification of aldehyde
